Pathway: Coregulation of Androgen receptor activity
Species: Mus musculus
Database: NCI-Nature Pathway Interaction Database, Enrichment Map gene sets
Note: members projected from human orthologs

Genes (56):
- Hnrnpa1 (heterogeneous nuclear ribonucleoprotein A1)
- Ranbp9 (RAN binding protein 9)
- Prdx1 (peroxiredoxin 1)
- Ncoa2 (nuclear receptor coactivator 2)
- Gsn (gelsolin)
- Tcf4 (transcription factor 4)
- Vav3 (vav guanine nucleotide exchange factor 3)
- Mak (male germ cell-associated kinase)
- Cmtm2b (CKLF-like MARVEL transmembrane domain containing 2B)
- Rps6ka3 (ribosomal protein S6 kinase A3)
- Ar (androgen receptor)
- Ube2i (ubiquitin-conjugating enzyme E2I)
- Pawr (pro-apoptotic WT1 regulator)
- Kdm3a (lysine (K)-specific demethylase 3A)
- Nrip1 (nuclear receptor interacting protein 1)
- Nkx3-1 (NK3 homeobox 1)
- Kdm4c (lysine (K)-specific demethylase 4C)
- Med1 (mediator complex subunit 1)
- Fkbp4 (FK506 binding protein 4)
- Tmf1 (TATA element modulatory factor 1)
- Patz1 (POZ (BTB) and AT hook containing zinc finger 1)
- Carm1 (coactivator-associated arginine methyltransferase 1)
- Pelp1 (proline, glutamic acid and leucine rich protein 1)
- Srf (serum response factor)
- Appl1 (adaptor protein, phosphotyrosine interaction, PH domain and leucine zipper containing 1)
- Pias3 (protein inhibitor of activated STAT 3)
- Snurf (SNRPN upstream reading frame)
- Xrcc6 (X-ray repair cross complementing 6)
- Ptk2b (PTK2 protein tyrosine kinase 2 beta)
- Fhl2 (four and a half LIM domains 2)
- Tmprss2 (transmembrane protease, serine 2)
- Cdk6 (cyclin dependent kinase 6)
- Ccnd3 (cyclin D3)
- Svil (supervillin)
- Ncoa6 (nuclear receptor coactivator 6)
- Casp8 (caspase 8)
- Ctnnb1 (catenin beta 1)
- Xrcc5 (X-ray repair complementing 5)
- Tgif1 (TGFB-induced factor homeobox 1)
- Pias4 (protein inhibitor of activated STAT 4)
- Brca1 (breast cancer 1, early onset)
- Tgfb1i1 (transforming growth factor beta 1 induced transcript 1)
- Pias1 (protein inhibitor of activated STAT 1)
- Ccnd1 (cyclin D1)
- Ctdsp1 (CTD small phosphatase 1)
- Zfp318 (zinc finger protein 318)
- Prkdc (protein kinase, DNA activated, catalytic polypeptide)
- Kdm1a (lysine (K)-specific demethylase 1A)
- Pa2g4 (proliferation-associated 2G4)
- Zmiz1 (zinc finger, MIZ-type containing 1)
- Akt1 (Akt serine/threonine kinase 1)
- Lats2 (large tumor suppressor 2)
- Ube3a (ubiquitin protein ligase E3A)
- Cdkn2a (cyclin dependent kinase inhibitor 2A)
- Hip1 (huntingtin interacting protein 1)
- Uba3 (ubiquitin-like modifier activating enzyme 3)
